Organism: Homo sapiens
Source: DIANA-TarBase v9

Targets supported by HITS-CLIP (39):
- ACSL4 (acyl-CoA synthetase long chain family member 4)
- BLTP1 (bridge-like lipid transfer protein family member 1)
- BTBD7 (BTB domain containing 7)
- CDKN1C (cyclin dependent kinase inhibitor 1C)
- DCAF12 (DDB1 and CUL4 associated factor 12)
- DDX1 (DEAD-box helicase 1)
- FLNA (filamin A)
- GLCCI1 (glucocorticoid induced 1)
- H4C12 (H4 clustered histone 12)
- HMBS (hydroxymethylbilane synthase)
- HS6ST2 (heparan sulfate 6-O-sulfotransferase 2)
- IGF2BP3 (insulin like growth factor 2 mRNA binding protein 3)
- KIF2A (kinesin family member 2A)
- KPNA4 (karyopherin subunit alpha 4)
- MAPK6 (mitogen-activated protein kinase 6)
- MED13 (mediator complex subunit 13)
- MYOF (myoferlin)
- NAA15 (N-alpha-acetyltransferase 15, NatA auxiliary subunit)
- PDE3A (phosphodiesterase 3A)
- PEA15 (proliferation and apoptosis adaptor protein 15)
- PHF13 (PHD finger protein 13)
- PHF20 (PHD finger protein 20)
- POLG (DNA polymerase gamma, catalytic subunit)
- POLGARF (POLG alternative reading frame)
- PRKCA (protein kinase C alpha)
- PRTG (protogenin)
- RAB18 (RAB18, member RAS oncogene family)
- REV1 (REV1 DNA directed polymerase)
- SAR1B (secretion associated Ras related GTPase 1B)
- SCFD1 (sec1 family domain containing 1)
- SUCO (SUN domain containing ossification factor)
- TM4SF1 (transmembrane 4 L six family member 1)
- TOP2B (DNA topoisomerase II beta)
- TSC22D2 (TSC22 domain family member 2)
- UBR5 (ubiquitin protein ligase E3 component n-recognin 5)
- USP1 (ubiquitin specific peptidase 1)
- ZCCHC4 (zinc finger CCHC-type containing 4)
- ZFAND6 (zinc finger AN1-type containing 6)
- ZFP36L2 (ZFP36 like 2 zinc finger CCCH-type)

Targets supported by Luciferase Reporter Assay, Western Blot (1):
FOXJ3

Targets supported by Microarrays (12):
SEMG2, SH3RF3, MUC7, ATP11C, ALDOC, ATP10D, DCHS2, HTRA3, TNIP1, PTPRT, HSPA12A, SIGLECL1

microRNA: hsa-miR-517a-3p
